Organism: Mus musculus
Source: miEAA, GO Annotations indirect mature

microRNAs (2):
- mmu-miR-451a
- mmu-miR-9-5p

microRNA set: nucleic acid transmembrane transporter activity (GO:0051032)
